PMC3069769__F1
Homo sapiens, Harmonizome dataset PFOCR Pathway Figure Associations 2024

Next-generation mTOR inhibitors in clinical oncology: how pathway complexity informs therapeutic strategy (Pathway Figure Optical Character Recognition, )

Study: PMC3069769
Link: https://pfocr.wikipathways.org/figures/PMC3069769__F1.html
Set type: pathway
Association: protein-pathway associations extracted from figures in published literature
Measurement: association by literature curation

Genes (11):
- DEPTOR (DEP domain containing MTOR interacting protein)
- TSC2 (TSC complex subunit 2)
- EIF4E (eukaryotic translation initiation factor 4E)
- PDK1 (pyruvate dehydrogenase kinase 1)
- RHEB (Ras homolog, mTORC1 binding)
- SGK1 (serum/glucocorticoid regulated kinase 1)
- TSC1 (TSC complex subunit 1)
- PTEN (phosphatase and tensin homolog)
- MAPK1 (mitogen-activated protein kinase 1)
- IRS1 (insulin receptor substrate 1)
- MAPK3 (mitogen-activated protein kinase 3)
